Organism: Sus scrofa
Source: Gene Ontology annotations
Aspect: cellular component
Evidence codes: IBA biological aspect of ancestor; IEA electronic annotation

Genes annotated directly (1):
- ATG14 (autophagy related 14): is active in, IEA

Genes annotated directly: is active in, IBA | located in, IEA (4):
- ATG7 (autophagy related 7)
- ULK1 (unc-51 like autophagy activating kinase 1)
- BCAS3 (BCAS3 microtubule associated cell migration factor)
- ATG101 (autophagy related 101)

Genes annotated directly: located in, IEA (10):
ATG13, RB1CC1, SQSTM1, STX12, TAX1BP1, WDR45, WDR45B, WIPI1, WIPI2, ZFYVE1

Genes annotated directly: is active in, IBA (12):
SNX7, ATG9B, BECN2, ATG9A, SNX30, ATG2B, ATG2A, ULK3, BECN1, ULK2, ATG3, PIK3C3

Further genes annotated to more specific terms (5):
- RAB1B (RAB1B, member RAS oncogene family)
- ATG16L1 (autophagy related 16 like 1)
- ATG5 (autophagy related 5)
- STBD1 (starch binding domain 1)
- RAB33B (RAB33B, member RAS oncogene family)

GO term: phagophore assembly site
Punctate structures proximal to the endoplasmic reticulum which are the sites where the Atg machinery assembles upon autophagy induction.
Identifier: GO:0000407
Synonyms: PAS
Parent terms: is a cellular anatomical structure; part of cytoplasm
Child terms with annotated genes: phagophore assembly site membrane (17)
